Organism: Caenorhabditis elegans
Source: WormEnrichr library GO Biological Process AutoRIF Predicted zscore
Set type: genes predicted for the term from their co-expression with genes already linked to it

Genes (200):
aat-3, acy-1, aex-3, agr-1, anoh-2, apa-2, arrd-4, atgp-1, attf-4, B0198.3, bam-2, bug-1, C11E4.6, C14A11.2, C29H12.6, C35E7.4, cam-1, cbp-1, ccb-1, cdh-1, cdh-9, ceh-6, cest-19, cfi-1, chd-7,
che-12, che-3, ckr-2, cls-3, cpna-5, ctbp-1, cutl-26, daf-1, daf-19, daf-3, daf-4, daf-5, ddr-1, ddr-2, dep-1, dgk-1, dgk-3, dip-2, dlg-1, dpy-21, dsh-1, dyn-1, dys-1, egl-19, egl-2,
egl-27, egl-30, ephx-1, exc-7, F07A5.4, F10E7.9, F25F8.1, F26F12.3, F28E10.1, F32B5.7, F33G12.6, F47G4.4, F54C8.6, F54E4.3, F57A8.1, fln-2, fmi-1, fmil-1, frm-3, frm-7, gbb-1, gogo-1, gpa-7, gpb-1, grk-1,
H10E21.5, hda-4, hif-1, hlb-1, hst-3.2, inx-1, jac-1, jip-1, jmjd-3.1, jnk-1, jph-1, K05F1.6, K09F5.6, K10C3.4, kpc-1, lad-2, ldb-1, let-526, lgc-39, lin-14, lin-17, lin-59, lrch-1, M02E1.1, M03C11.1,
mab-20, madd-2, magi-1, mapk-15, max-1, mig-10, mig-38, mig-39, miz-1, mpz-1, myrf-2, ncam-1, ncx-3, nhl-3, nhr-1, nlr-1, nrx-1, nsy-1, olrn-1, pac-1, pitp-1, plc-1, plx-1, plx-2, ptl-1,
ptp-1, ptp-3, qui-1, R04E5.8, rbf-1, rgs-1, rgs-6, rig-1, rig-3, rpi-2, rpm-1, sad-1, sax-3, scd-1, set-16, set-19, shn-1, sipa-1, slo-1, sma-9, spc-1, sup-37, syd-1, syd-2, syg-1,
syg-2, T28D6.4, tag-278, ten-1, toca-1, toe-4, tol-1, tpa-1, ttx-1, ttyh-1, twk-2, unc-1, unc-10, unc-103, unc-13, unc-14, unc-16, unc-18, unc-2, unc-26, unc-33, unc-36, unc-41, unc-44, unc-51,
unc-53, unc-7, unc-70, unc-73, unc-79, unc-80, unc-9, vab-1, vab-15, vab-3, W03G11.4, W06H8.6, wdfy-3, Y39G10AR.11, Y43F8C.3, Y54G2A.26, Y64G10A.7, Y67D8C.9, Y73F8A.5, Y97E10AR.1, zag-1, zfh-2, zfp-1, ZK287.1, zoo-1

Set: regulation of cellular protein localization (GO:1903827)
